Organism: Rattus norvegicus
Source: Gene Ontology annotations
Aspect: biological process
Evidence codes: IBA biological aspect of ancestor; IEA electronic annotation; ISO sequence orthology; ISS sequence or structural similarity

Genes annotated directly (12):
- Dimt1: involved in, IBA; IEA; ISO
- Ftsj3 (FtsJ RNA 2'-O-methyltransferase 3): involved in, IEA; IBA
- Mrm2: involved in, IBA
- Zcchc4 (zinc finger CCHC-type containing 4): involved in, IEA; ISS; IBA; ISO
- Nsun4 (NOP2/Sun RNA methyltransferase 4): involved in, IEA; ISO
- Trmt112 (tRNA methyltransferase activator subunit 11-2): involved in, ISO
- Mettl5 (methyltransferase 5, N6-adenosine): involved in, IEA; ISO
- Tfb2m (transcription factor B2, mitochondrial): involved in, IBA
- Tfb1m (transcription factor B1, mitochondrial): involved in, ISS; IBA; IEA; ISO
- Mrm1: involved in, IEA
- Fbl: involved in, ISS; IBA; ISO
- Fbll1: involved in, IBA

Further genes annotated to more specific terms (9):
- Alg9 (ALG9, alpha-1,2-mannosyltransferase)
- Bud23
- Emg1 (EMG1 N1-specific pseudouridine methyltransferase)
- Mettl15
- Mrm3
- Nop2 (NOP2 nucleolar protein)
- Nsun5 (NOP2/Sun RNA methyltransferase 5)
- Nsun6 (NOP2/Sun RNA methyltransferase 6)
- Spout1 (SPOUT domain containing methyltransferase 1)

GO term: rRNA methylation
The posttranscriptional addition of methyl groups to specific residues in an rRNA molecule.
Identifier: GO:0031167
Parent terms: is a rRNA modification; is a RNA methylation
Child terms with annotated genes: rRNA 2'-O-methylation (3); rRNA base methylation (9)
